Compound: PD092226
Species: Homo sapiens
Database: Probes & Drugs

Targets (5):
- ADRA1A (adrenoceptor alpha 1A): cellular pActivity 8.73
- DRD2 (dopamine receptor D2): cellular pActivity 8.52
- HTR1A (5-hydroxytryptamine receptor 1A): biochemical pActivity 8.19
- HTR2A (5-hydroxytryptamine receptor 2A): cellular pActivity 10.1
- KCNH2 (potassium voltage-gated channel subfamily H member 2): cellular pActivity 6.82
